Organism: Caenorhabditis elegans
Source: Gene Ontology annotations
Aspect: molecular function
Evidence codes: IBA biological aspect of ancestor; IEA electronic annotation

Genes annotated directly (2):
- ric-4 (Synaptosomal-associated protein): enables, IBA; IEA
- syx-6 (Putative syntaxin 6): enables, IEA

Genes annotated directly: enables, IBA (15):
- aex-4 (t-SNARE protein aex-4)
- gos-28
- snap-29 (Soluble NSF attachment protein 29)
- snb-1 (Synaptobrevin-1)
- snb-2 (V-SNARE coiled-coil homology domain-containing protein)
- snb-5 (Synaptobrevin-like protein 5)
- snb-6 (V-SNARE coiled-coil homology domain-containing protein)
- snb-7 (V-SNARE coiled-coil homology domain-containing protein)
- syx-16 (t-SNARE coiled-coil homology domain-containing protein)
- syx-17 (t-SNARE coiled-coil homology domain-containing protein)
- syx-18 (t-SNARE coiled-coil homology domain-containing protein)
- use-1 (Vesicle transport protein USE1)
- vamp-7 (V-SNARE coiled-coil homology domain-containing protein)
- vamp-8 (V-SNARE coiled-coil homology domain-containing protein)
- ykt-6 (synaptobrevin family protein)

Genes annotated directly: enables, IEA; IBA (11):
- memb-1
- memb-2
- sec-20 (Sec20 C-terminal domain-containing protein)
- sec-22 (Vesicle-trafficking protein SEC22b)
- syx-2 (Putative syntaxin-2)
- syx-3 (Putative syntaxin-3)
- syx-4 (Putative syntaxin-4)
- syx-5 (Putative syntaxin-5)
- syx-7 (t-SNARE coiled-coil homology domain-containing protein)
- unc-64 (Syntaxin-1A homolog)
- vti-1 (t-SNARE coiled-coil homology domain-containing protein)

GO term: SNAP receptor activity
Acting as a marker to identify a membrane and interacting selectively with one or more SNAREs on another membrane to mediate membrane fusion.
Identifier: GO:0005484
Synonyms: SNARE
Parent terms: is a protein-macromolecule adaptor activity; part of fusogenic activity
